# WP_GLYCEROL_METABOLISM_INCLUDING_LINKED_IMDS

Organism: Homo sapiens
Source: MSigDB 2026.2.Hs, WikiPathways

Glycerol metabolism including linked IMDs

Members (29):
- AGXT (alanine--glyoxylate aminotransferase)
- AKR1A1 (aldo-keto reductase family 1 member A1)
- ALDOA (aldolase, fructose-bisphosphate A)
- ALDOB (aldolase, fructose-bisphosphate B)
- AQP7 (aquaporin 7)
- AQP9 (aquaporin 9)
- ENO1 (enolase 1)
- FBP1 (fructose-bisphosphatase 1)
- G6PC1 (glucose-6-phosphatase catalytic subunit 1)
- GAPDH (glyceraldehyde-3-phosphate dehydrogenase)
- GK (glycerol kinase)
- GLYCTK (glycerate kinase)
- GPD1 (glycerol-3-phosphate dehydrogenase 1)
- GPD2 (glycerol-3-phosphate dehydrogenase 2)
- GPI (glucose-6-phosphate isomerase)
- GRHPR (glyoxylate and hydroxypyruvate reductase)
- HK1 (hexokinase 1)
- KHK (ketohexokinase)
- LIPE (lipase E, hormone sensitive type)
- MGLL (monoglyceride lipase)
- PC (pyruvate carboxylase)
- PCK1 (phosphoenolpyruvate carboxykinase 1)
- PFKL (phosphofructokinase, liver type)
- PGAM1 (phosphoglycerate mutase 1)
- PGK1 (phosphoglycerate kinase 1)
- PKLR (pyruvate kinase L/R)
- PNPLA2 (patatin like domain 2, triacylglycerol lipase)
- SDS (serine dehydratase)
- TPI1 (triosephosphate isomerase 1)

Exact source: WP5570
